Organism: Mus musculus
Source: Mouse Genome Informatics, Mammalian Phenotype annotations of single-gene genotypes

Genes whose perturbation gives this phenotype (7):
- Arpc3 (actin related protein 2/3 complex, subunit 3): Arpc3<Gt(XG476)Byg>/Arpc3<Gt(XG476)Byg> PMID:22492726
- Cyld (CYLD lysine 63 deubiquitinase): Cyld<tm1.1Gmos>/Cyld<tm1.1Gmos> PMID:19412431
- Map3k1 (mitogen-activated protein kinase kinase kinase 1): Map3k1<tm1Glj>/Map3k1<tm1Glj> PMID:10852963
- Mtss1 (MTSS I-BAR domain containing 1): Mtss1<Gt(CSC156)Byg>/Mtss1<Gt(CSC156)Byg> PMID:21695258
- S1pr1 (sphingosine-1-phosphate receptor 1): S1pr1<tm1Rlp>/S1pr1<tm1Rlp> PMID:11032855
- Wdpcp (WD repeat containing planar cell polarity effector): Wdpcp<cys40>/Wdpcp<cys40> PMID:24302887
- Zyx (zyxin): Zyx<tm1Mbk>/Zyx<tm1Mbk> PMID:16505170

Phenotype: impaired fibroblast cell migration
failure of cell migration that is accomplished by extension and retraction of a fibroblast pseudopodium
Identifier: MP:0011707
Parent terms: is a decreased fibroblast cell migration
